Organism: Mus musculus
Source: Mouse Genome Informatics, Mammalian Phenotype annotations of single-gene genotypes

Genes whose perturbation gives this phenotype (1):
- Lamb1 (laminin B1): Lamb1<GT(PST084)Byg>/Lamb1<GT(PST084)Byg> PMID:15102706

Further genes annotated to more specific terms (105):
Alkbh1, Arnt, Asb4, Aurkb, Birc5, Bmp5, Brca1, Cdk12, Cdkn1c, Cdx2, Cops2, Csde1, Csnk2b, Cul3, Cul7, Ddx3x, Denr, Dnm1l, Dnmt3l, Dpm1, Egfr, Egln1, Ehmt2, Elavl1, Elf5,
Enpp2, Eny2, Eomes, Epcam, Erf, Esrrb, Ets2, Exosc2, Fen1, Fgfr2, Fhip1a, Frs2, Fzr1, Gab1, Gab3, Gt(ROSA)26Sor, H13, Hand1, Hgf, Il11ra1, Itgb3, Itgb7, Kansl3, Kdm6a, Krt8,
Ldoc1, Lonp1, Mapk14, Mdfi, Mecr, Med1, Med23, Met, Mfn2, Mga, Mtor, Ncoa6, Nodal, Nrbp1, Nubpl, Nup93, Osbp, Pbrm1, Pcgf6, Pdcd7, Pitrm1, Plac1, Pmm2, Pnpla6, Pparg,
Prdm1, Prl4a1, Prl8a2, Rad54l2, Recql4, Rptor, Rtel1, Rybp, Sall4, Senp2, Smchd1, Snx13, Socs3, Sox2, Spint1, Ssb, Syde1, Syna, Tead4, Tfap2c, Tfdp1, Thbd, Tlk2, Trrap, Ttpa,
Txnrd1, Vps4b, Vps53, Znhit1, Zpr1

Phenotype: abnormal mural trophectoderm morphology
any structural anomaly of the trophectoderm portion distal to the ICM that overlays the blastocyst cavity and gives rise to polyploid trophoblast giant cells
Identifier: MP:0012057
Parent terms: is a abnormal trophectoderm morphology
Child terms with annotated genes: abnormal trophoblast giant cell morphology (105)
